Cell type: B cell, Bone marrow, B-lymphoblastic leukemia
Species: Homo sapiens
Database: CellMarker 2.0
Cell Ontology: CL:0000236
Papers: Clinicopathologic and prognostic features of TdT-negative pediatric B-lymphoblastic leukemia. Modern pathology : an official journal of the United States and Canadian Academy 2021 (PMID 34148065)
Tissue: Bone marrow
Condition: B-lymphoblastic leukemia

Marker genes (2):
- CD22 (CD22 molecule): experiment (PMID 34148065)
- CD19 (CD19 molecule): experiment (PMID 34148065)
